pronephric duct development
Danio rerio, FishEnrichr library Phenotype GeneRIF Predicted zscore

Set type: genes predicted for the term from their co-expression with genes already linked to it

Genes (73):
leg1.1 amotl2a tbx2b krt8 foxj1a ruvbl2 plxnb2a.1 mttp dhrs9 cxadr cemip2 daw1 cdkl1 dmrt1 gpx4a kif17 ttll3 dlc agt myo1cb esr2b pes1 slco1d1 lamb1a panx1a
sdc2 apoc1 slc4a2a csad slc2a2 fn1b ajuba cep72 leg1.2 akt2 dnaaf4 igf1 piwil1 cfap53 f10 foxa2 ttpa drc4 shbg sycp1 ctnna1 rock2a kitlga hsd17b4 eepd1
st3gal7 enc3 hnf1ba foxa3 anxa4 myo1b cxcl12a wls met ephb4b cat fzd2 gspt1l nusap1 lbx2 gpc4 erbb2 ehd1b gsdf rab11a gata6 ybx1 slc2a10
